GO term: peptide lactyltransferase (CoA-dependent) activity
Species: Mus musculus
Database: Gene Ontology annotations
Description: Catalysis of the reaction: (L-lysyl-[protein] + lactoyl-CoA = CoA + H+ + N(6)-lactoyl-L-lysyl-[protein].
Identifier: GO:0120300
Parent terms: is a acyltransferase activity, transferring groups other than amino-acyl groups
Child terms with annotated genes: histone lactyltransferase (CoA-dependent) activity (1)
Aspect: molecular function
Evidence codes: IEA electronic annotation; ISO sequence orthology; ISS sequence or structural similarity

Genes annotated directly (4):
- Crebbp (CREB binding protein): enables, ISS; IEA; ISO
- Ep300 (E1A binding protein p300): enables, ISS; IEA; ISO
- Kat2a (K(lysine) acetyltransferase 2A): enables, IEA
- Kat5 (K(lysine) acetyltransferase 5): enables, ISS; IEA; ISO
